# phosphorylation of RNA polymerase II C-terminal domain (GO:0070816)

Organism: Caenorhabditis elegans
Source: WormEnrichr library GO Biological Process AutoRIF Predicted zscore
Set type: genes predicted for the term from their co-expression with genes already linked to it

Genes (200):
ama-1 ani-1 apc-17 apr-1 arid-1 atg-9 athp-2 atm-1 attf-3 B0511.12 baz-2 bltp-2 bug-1 C06B8.7 cam-1 cbp-1 cdh-4 ceh-44 cfp-1 chd-3 chd-7 cip-2A citk-1 citk-2 cla-1
cls-3 cnt-2 coh-1 cpsf-1 cup-14 daf-1 daf-2 dcap-2 dip-2 dmd-9 dmsr-3 dpy-21 dpy-22 dpy-28 efn-4 egl-27 elks-1 emb-5 F25B4.3 F39C12.1 F46H5.4 F54B3.1 F54C8.6 fmil-1 fnip-2
gcn-2 gcy-19 gei-4 gei-6 gei-8 gogo-1 grk-1 hcp-6 hmp-2 hmr-1 hpo-39 hrpu-1 jac-1 jip-1 jmjd-2 K09E9.3 kel-1 let-363 let-526 let-765 lex-1 lin-13 lin-15B lin-38 lin-59
lrk-1 lrp-2 mab-20 magi-1 magu-1 mcd-1 mep-1 mig-38 mtm-3 nca-2 nhr-20 nlr-1 nono-1 npp-10 npp-21 npp-3 npp-8 nrps-1 nrx-1 nurf-1 osm-3 otub-4 pac-1 pfs-2 phf-10
phkb-1 picd-1 pis-1 plx-1 plx-2 pole-1 ppm-1.D pqe-1 pqn-15 pqn-41 pqn-65 pqn-87 prp-8 ptp-3 qui-1 R01E6.7 R10F2.5 rad-54.L2 rbc-2 rbr-2 rga-6 ric-8 rig-4 rpi-2 rpm-1
sam-10 sax-2 sax-3 sax-7 sdc-1 sdc-3 sea-2 set-16 set-26 sftb-1 sin-3 sma-1 sma-9 smc-3 smc-4 smk-1 snrp-200 snx-27 soap-1 sop-2 sop-3 spat-3 spc-1 src-1 srxa-3
ssl-1 sur-2 swsn-4 swsn-7 T04C9.1 T07F8.1 T24B8.7 taf-1 taf-3 tam-1 tbc-8 ten-1 tftc-1 tlk-1 tol-1 top-2 tra-2 tres-1 trpp-9 trr-1 tsct-2 twk-2 ubr-5 unc-26 unc-31
unc-33 unc-34 unc-40 unc-70 unc-71 unc-73 unc-79 vab-1 vab-15 vps-50 wdfy-3 wnk-1 xpo-1 Y20F4.4 Y38C1BA.1 Y39G10AR.11 Y50D7A.8 Y53G8AL.1 Y54G2A.26 Y60A3A.11 Y75B8A.19 Y79H2A.3 Y92H12BM.1 znf-236 zoo-1
